Klf4 (Kruppel-like transcription factor 4 (gut)) (part 3 of 5)
Mus musculus, TFLink, small- and large-scale evidence

Targets, continued:
Phf6, Tmem151a, Kbtbd11, Map10, Gpc2, Nmt2, Dapk2, Tubb2b, Ankrd29, Col5a1, Ccdc90b, Hells, Ppm1b, Igf2bp3, Smim22, Scara5, Trim17, Cct6b, Rnd3, Ergic2, Ddx41, Kbtbd2, Sft2d2, Asap2, Tnfsf18,
Reep3, Wnt3a, Depdc7, Krtap4-22, Cavin3, Ash2l, Aasdhppt, Sim1, Slc7a9, Dnajc5b, Bax, Slc39a11, Schip1, Prkcq, Tmub2, Pbx4, Sh3bgrl, Crkl, Slc25a20, Ccdc196, Nog, Gnl2, Ogfod3, Slc44a4, Gxylt2,
Ptgr2, Anapc2, Ndufb4, Ppp1r3g, Aars1, Man1a2, Magee2, Mxd1, Bcam, Ccdc124, St8sia3, Hoxb9, Efcc1, Acsf2, 2810408A11Rik, Krtdap, Zfp697, Ccdc8, P2rx7, Tmsb10, Polr1h, Tmem196, Galnt2, Psme2, Rfc3,
Egf, Fsd1l, Zfp366, Lefty1, Lyzl4, Ppwd1, Itgb1, Usp36, Oxct1, Sox30, Cit, Sec11c, Pkd1, Vit, Naf1, Ston1, Rbm47, Phc2, Plscr2, Dnajc11, Ccdc163, Cchcr1, Hnrnpa1, Qtgal, Bambi,
Papolg, Itgb3, Acadl, Kmt2e, Scgn, Kif2a, Cdkal1, Egr3, Tnfaip6, Metrn, Ccdc83, Cep250, Il22ra1, Ywhaz, Tet2, Zswim3, Ribc2, Retsat, Cybb, Lamtor4, Neu1, Nudt19, Pigp, Farp2, Psmc3,
Stip1, Atg9b, Tram2, Vapb, Srrm3, Cdc42ep3, Eno3, Zkscan4, Jun, Tmtc3, Pi16, Rpl36-ps4, Ikzf3, Mc4r, Lhfpl5, Agtr1a, Or4x6, Spry2, Omd, Ca11, Erich3, Ube2l3, Arf5, Hnrnph2, Tspan13,
Trmo, Lect2, Dtymk, Ncoa7, Rwdd2b, Cep97, Ung, Panx3, Sf3a2, Srd5a3, Pbx1, Arhgef9, Xkr8, Copg2, Cyba, Sccpdh, Park7, Coq5, Igkv12-89, Il20rb, Maco1, Shd, Aurkaip1, Smad1, Snapc5,
Bglap2, Parpbp, Arhgap31, Trappc5, Foxi1, Cplane2, Katnb1, Yrdc, Asic3, Bhlhb9, Marf1, Pax9, Hyal2, D3Ertd751e, Pitpnm2, Ubr5, Or1ak2, Ankrd65, Ptprt, Gan, Smarcc2, Aadacl2fm1, Rnf128, Thnsl1, Dmrtc1b,
Exosc2, Aimp1, Eya4, Il12b, Ivl, Ssr4, Herc2, Pcdhb15, Rad51ap1, Iqce, Angptl1, Gm28434, Zfp692, Nmt1, Oit3, Gm4894, Parn, Cyp2b10, Cacfd1, Cox7a2, Pon3, Csnk2a2, Ppp2r3d, Myo9a, Slc4a1,
Antxr1, Ipo7, Mpped1, Prn, Scn3a, Pdia3, Pnisr, Emc10, Plch2, Gadd45gip1, Cacna1a, Corin, Mtus2, Ubtd1, Saa3, Wbp4, Rere, Psph, Zfp689, Tmem79, Cdc42ep4, Sf3b4, Snx4, Kctd21, Cdk11b,
Siah1a, Dux, Dok2, Gm15217, Srrm1, Or14a258, Calml4, Wnt9b, Dcun1d2, Gm28308, Ccser2, Arf2, Or5b94, Siglec1, Lrp11, Smndc1, Borcs5, Nr1d1, Sin3a, Trim27, Spint3, Or5b120, Mars1, Ppt2, Ppil2,
Osbpl2, Sdc3, Meox2, Krtap5-21, Phactr2, Papola, Rap2a, Emilin2, Cnksr3, Hpgds, Plod3, Mgat4b, Kdelr2, Mfhas1, Rrp7a, H2aj, Sh3gl2, Tfcp2l1, Cryaa, Slc12a3, Ifnar2, Hcar2, Aspm, Bcr, Arl6ip4,
Lrrc37, Qrich1, Zfp260, Il1r1, Scrn1, Trim66, Bmper, Adamts15, Atn1, Vsig10l, Pafah1b1, Zic4, Rasa4, Naa20, S1pr2, Il13ra2, Garnl3, Tubd1, Defb39, Mafg, Fbxo17, Lnpep, Aak1, Mmp15, Extl2,
6430550D23Rik, L1cam, Tti2, Ctss, Dlx1, Saxo2, Ufd1, Msh6, Cyp2j13, Helz2, Tvp23b, Brix1, Ddx52, Ptma, Ipo13, Ppp1r3b, Slc60a2b, Sema6a, Nrxn2, Gtpbp3, Mgst1, Kif19a, Slc6a21, Cers4, Gm9922,
Tesmin, Pdlim7, Magohb, Iglon5, Lamp1, Acsf3, Prc1, Pwwp3a, Man2c1, Sctr, Tmem101, 2610318N02Rik, Dync1h1, 4921513I03Rik, Gm867, Stc1, Sec14l1, Ppp1r15b, Rad54l2, Dusp9, 8030423J24Rik, Ppil1, Kdm2b, Gpr141, Calu,
Cxxc5, Cyp1b1, Plk4, Svep1, Mustn1, Tuba4a, Pcgf3, Pla1a, Sorbs2, Majin, Septin11, Ctsh, Hbs1l, Zfp976, Fcgr2b, Tnfrsf1b, Tm4sf5, Rtn4rl1, Jph4, Kctd19, Oxsr1, Sgo1, 6820408C15Rik, Golm2, Bex6,
Foxc1, Ceacam10, Coro7, Tomm40l, Nr2f6, Map2k6, Speg, Ptov1, Slco1a8, Lrrc3, Eefsec, Top3b, Timm10b, Fam168a, Mettl21a, Zfp87, Zfp984, Fus, Mrrf, Skap1, Emilin1, Pla2g12b, Spryd4, Srsf7, Tnrc6c,
Fhip1a, Fastkd3, Lce3c, Cfap97d1, Slc66a2, Pigl, Gtpbp1, Phldb1, Rab17, Fancb, Spata3, Mlxip, Trbj1-4, Jph3, Syna, Klra2, Furin, Dkk2, Irx1, Ms4a4d, Adam32, Abi2, Smim13, Asb9, Ptms,
Upp2, Alg3, Chek1, Itprid1, Katnip, Adm, Pphln1, Nfkbid, Foxi3, Mst1, Nrsn1, Plagl1, Whamm, Zbtb49, Slc17a9, Trgc2, Mmaa, Stx1a, Cluh, Or2ad1, Tert, Muc20, Adam15, Smc3, Misp3,
Phox2a, Pms1, Ccl9, Wdr24, Slc7a15, Lenep, Ktn1, Arl4d, Ptpdc1, Ngb, Asrgl1, Fads1, Rhof, App, Adam33, Gpr45, Taf9, Itgb8, Csnk1a1, Htr2b, Dvl3, Taf1, Agps, Pef1, Gpsm1,
Fmr1, Snapc2, Herpud1, Slc43a2, Nob1, Nasp, Myo10, Atp10d, Dtd2, Bspry, Golim4, Eci1, Serpini1, Tyk2, Fbxl15, Ddit3, Cobll1, Rad51b, Naxe, Klhdc8a, Pcmtd2, Htatsf1, Cryl1, Rwdd3, Ccnq,
Mmut, Map4, Ankrd45, Nxf1, Nrg1, Ndufv3, Sgpp2, Ufm1, Tma16, Galnt13, Ftl1, Gpr21, Tnnt3, Camk2d, Cacna1c, Rps6kc1, Fto, Sqor, Dnm3, Adamts1, Serpina9, Vps13c, Psme4, Bud31, Gm10775,
Samd15, Atp7a, Hycc1, Hdac7, Zfp868, Grina, C9, Pcdhga12, Srpra, Fli1, Chdh, Stk40, Mapkap1, Bfar, Cdc7, Tinagl1, Pnkp, Nkx6-1, Gsc, Cldn34b4, Nup205, Qrfprl, Pdlim1, St6galnac1, Acap2,
Batf2, Chodl, Cerkl, Nfkbia, Pxdn, Slc50a1, Zfyve27, H2ac23, Tmem63a, Chuk, Pde4c, Ttc5, Itpkb, Cisd2, Rtca, Nudt2, Trappc6a, Cmpk2, Asic4, Senp6, Prr14, D630011A20Rik, Etv6, Podxl, Rpl27a,
Cyb561d1, Zmym2, Trmt61a, Uba6, Gmds, Macrod2, Slc38a9, Aen, Crabp2, Mtnd4, Sv2c, Igf2, 1700029H14Rik, Rxfp4, Spaca7, Irf6, Akap1, Ier2, Gstt1, Morn2, Bcor, Tbxas1, P2rx3, Plekho2, Lsmem1,
Col23a1, Rpf2, Cenps, Smim11, Ubp1, Nomo1, Nrros, Etfbkmt, Lclat1, Insl6, Adam17, Ppig, Ift70b, Tut7, Glb1, Gp1bb, Stox2, Wnt3, Ogfrl1, Rpap2, Ampd3, Neil1, Henmt1, Cd55, Fam117b,
Tomm22, Mettl28, Zfp956, Nlgn1, Rin2, Letmd1, Pdhb, D630045J12Rik, Ttc3, Psmd10, Kdg4, Cdkn1c, Mast3, Cox7a2l, Zfp316, Cyld, Spata4, Arhgap9, Nkain2, Cttnbp2nl, Ube2ql1, Ppp4r3a, Birc3, Stk35, Sh3rf3,
Erap1, Amot, Tmem242, Htra4, Ubl4b, Lyrm2, Sox17, Zfp13, Slc20a2, Wdr47, Evl, Trp53bp1, Cryba2, Zcchc4, Vamp8, Slc10a6, N4bp3, Aimp2, Rpp30, Dvl1, Cltb, Fam81a, Rybp, Aldh3b1, Zfp646,
Dlst, Cldn23, Pif1, Adamtsl2, Tex26, Cd99l2, Rgs11, Nsd3, Tmem170b, Gm20518, Mettl13, Cib1, Vps4b, Psme3ip1, Vps37c, Dguok, Lrrc7, Tspyl2, Tm9sf4, Gfpt1, Eny2, Zscan29, Ccdc159, Prelid1, Fancc,
Sf3b1, Ryk, Gpr4, Trim2, Apoc2, Obsl1, Acadvl, Spata24, Fads3, Asb3, Spice1, St3gal5, Mtcl3, Dcaf10, Kctd18, Gm29427, Slc25a42, Wwp1, Me2, Daxx, Cd2, Bcas2, Reep1, Hoxb8, Gata6,
Jakmip1, H2az2, Pik3cd, Rpl5, Nelfe, Hcls1, Fbxo6, Smim29, Wnk2, R3hdm1, Hccs, Wsb2, Coa5, Pnpla7, Trmt44, Mfn2, Xylt1, Kcne4, Adgrl3, Adamts5, Cmtm8, Gprc5c, Atp2a1, Gpr27, Map3k4,
Dnajc13, Kcnq4, Yipf1, Arid3c, Strn4, Stxbp5, Parp2, Prm2, Adh5, Gdpd4, Nktr, Rps28, Rec114, Slc25a22, Btn1a1, Megf11, Otof, Tmem156, Cers5, Lrrc31, Kat7, Abcc8, Flrt2, St8sia4, Ctxn2,
Skp2, Kras, Prdm1, Dlg2, Fgf18, Lpcat4, Klhl22, Tirap, Luc7l2, Klrb1f, Ube2g2, Spint2, Ppfibp1, Ing1, Cox6b1, Galnt12, Gtf2ird2, Dlgap3, Tmem198b, Ddrgk1, Mapk8ip1, Utp6, Ttc9b, Tmem126a, Cnep1r1,
Mfsd6, Itpripl1, Heatr9, Rnf32, Uri1, Lrrc4c, Dctn2, Eef2kmt, Tex13c2, Rgl2, Sfta2, Oxld1, Msantd3, Sgo2, Rasal3, Kng1, Rnf113a1, Bub1, Rfk, Ncstn, Sntg2, St7l, Ppp1r8, Hsp90ab1, Spdye4c,
Rnls, Rps8, Kif26a, Zdbf2, Rps27a, Slc11a1, Tmem271rt, Hsd17b11, Peak1, Tagln2, Osbp2, Stpg2, Tprn, Lsm10, Rpp25, Foxa3, Usp8, Plscr3, Tnfsf11, Edn1, Fbl, Lmna, Lrp2bp, Fbn2, Uts2r,
Puf60, Uvssa, Cacna1g, Gm28043, Cela3b, Or8k16, 9430097D07Rik, Tmem14a, Rab4b, Mettl21c, Cep20, Ttc33, Zup1, Zfp410, Arhgef26, Tdrd5, Immt, Esrp2, Rpl14, Abra, Nek4, Pgpep1l, Arhgap8, Kcnb2, Dnajc27,
Ell2, Aoc1, Srsf2, Adgra3, Dot1l, Mme, Dmkn, Carmil1, Ccdc47, Rftn1, Serinc5, Nfkbiz, Abca9, Dlk2, Ckb, Limk1, Ppm1a, Purg, Sirt6, Arhgef18, Sfxn2, 6030498E09Rik, 2010109A12Rik, Paqr9, Gm11111,
Prdx4, Brms1l, Gins1, Rgs21, Fam237b, Ifi35, Mapk1, Gdf11, Gfra4, Tars3, Islr2, Gzmm, Rasl10a, S100a7a, Bcl2, Adamts9, Znrf1, Pycr3, Elob, Csnk1g1, Cited1, Tent4b, Arhgap32, Ect2l, Kri1,
Acad10, Garem1, Atxn7, Dido1, Tas2r105, Rfx7, Kcnq3, Ehd3, Coq7, Prl7a2, Kctd11, Mrps35, Sack1d, Tnrc18, Lrrc59, Ptprn2, Defb36, Vsir, Sertm1, Col22a1, Map3k10, Dlg1, Rnf5, Bst2, Gpr22,
St13, Cd244a, Hepacam2, Tcaim, Fbxl17, Zfp62, Iglj2, Sik1, Cenpn, Irf3, Atp6v1a, Sde2, 1700010I14Rik, Katnbl1, Suv39h1, Zfp263, Abi1, Bdp1, Lipt1, Hdhd3, Fyco1, Vamp3, Shroom1, Gm20532, Ntm,
Tmem267, Sp5, Mst1r, Arhgap21, Cep76, Fam114a2, Capza2, Klrb1c, Mastl, Dok1, Cbll1, Ormdl1, Hdgfl3, Cdkl4, Gria3, Map1b, Eif3g, Triobp, Pabir2, Prmt8, Oasl2, Lamtor3, Cep85, Ap4e1, Mtco2,
Smyd3, Paip1, Bod1l, Mtpap, Cd80, Mea1, Atp8b1, Tmcc1, Trank1, Ctnnd1, Hacd3, Asap1, Adat2, Idh3a, Ppp1r16a, Luc7l, Acta2, Ubox5, Terb2, Ptcd3, Ikbip, Agl, Gpd2, Hormad1, Ifrd2,
Spag17, Def6, Zranb1, Tacstd2, Ms4a6b, Gnpda1, Ttc13, Heatr1, Iffo2, Gfus, Hapln3, Krtap13-22, Ccdc125, Ssh1, Ggnbp1, Tpk1, P4ha1, Kmt5c, Tmem212, Gm26965, Oas1b, Tmem184a, Peds1, Edn3, Acsl6,
Rgs6, Trmt10c, Cebpe, Hoxa5, Akt1, Copb2, D7Ertd443e, Ucp2, Mocs1, Rdh7, Mab21l3, Mrtfb, Adamts16, Ankk1, Rttn, Akr1c18, Tdp2, Afp, Txndc9, Setdb2, Marchf2, Ankrd6, Zmym1, Gm14443, Actr8,
Dpysl5, St7, Khdc4, Spmip8, Angel2, Alox12e, Chst14, Klhl34, Selenon, Tmem9b, Ces2e, Pdgfrb, Magi2, Cbs, Pcmtd1, Orc2, Adgrf4, Gnl3, Fgf23, Mrpl9, Mtor, Glp1r, Igkv14-100, Tet1, Osbpl7,
Jkamp, Fas, Pkib, A130057D12Rik, Castor2, Dctn3, Acacb, Rnf145, Neu2, Naglu, Cplane1, Cntnap1, Dsel, Sfrp1, Mas1, Tada1, Zfp583, Nrp1, Mettl2, Smim8, Btd, Ltbp2, Gspt1, Stxbp6, Golga4,
Adamts3, Cul5, Adora2a, Nup93, Map1lc3a, Adrb1, Zfp426, Pex1, Rab5c, Prss3, Rsph3b, F3, Scn8a, Rflna, Rho, Cenpm, Gps2, P4ha3, Mis12, Lefty2, Fam221b, Zc3h8, R3hdm4, Aqp8, Epha2,
Rec8, Gm11172, Epha7, Onecut1, Prdx3, Kit, Pkdcc, Tmtc1, Hoxd8, Nopchap1, Maged1, 4933427D06Rik, H2bc14, S100pbp, Tmem37, Ptgr3, Lgals3, Rab39b, Dhx38, Taf7, Med22, Acsbg2, Pcolce, Tm7sf3, Met,
Krt20, Gm5468, Nat10, Rab10, Napepld, Slc6a12, Chtop, Abhd13, Sftpd, Cntfr, Rnf166, Hnrnpr, Zfp712, Fbxo8, Plekhf1, Fdx1, Cxcr1, Mark2, Sycp1, Tbc1d19, Zfp239, Urgcp, Fam89b, Mtcl2, Sox13,
Rhox10, Cyp27a1, Egr1, Atp8a1, Zfp827, Taf5l, Erg28, Rnaset2b, Aadacl2, Pxk, Uck1, Sarm1, Gm12689, Nostrin, H2bc7, Gcdh, Efnb1, Actl6a, Acbd6, Filip1l, Rap1gap, Ripply1, Abca12, B3gnt2, Tef,
Gucy2e, Crh, Nrcam, Bhlhe22, Marveld1, Gm10782, Lrrc4, Adora2b, Ypel2, Dnase1l2, Plekhj1, Cage1, Abca2, G0s2, Hcfc1, Hip1, Pdcd11, Mroh5, Rbmx, Chst11, Tafa4, Srgap2, Bnip3, Fut2, Smap1,
Parp14, Wiz, Zfp157, Ffar2, Anks4b, Large2, Tsc1, Tll1, Rpia, Eml1, Cdh15, Shisa2, Ascl4, Gcnt1, Rbpms2, Tll2, Klk13, Tnni3, Rpl10a, Cxxc4, Mtnd1, Lasp1, Pabpn1, Pabir3, Tor3a,
Aldh3a2, Lrrc23, Pctp, Dgkh, 1700012B07Rik, Grk6, Nes, Lrig2, Slc46a1, Scrt1, Cpe, Creg1, Arglu1, Ppp3r2, Mcm8, Fam3a, Nfasc, Pkd1l1, Zfp267, Gpt2, Cdo1, 4930522L14Rik, Ctsb, Tubal3, Cfi,
Tmem109, Rnf31, BC024139, Col25a1, Slc2a5, Gapdh, Slc4a11, Pacrg, Dnai4, Smo, Homer3, Usp46, Zfp809, Trim68, Srsf6, Kcng3, Rph3a, Ewsr1, Ubac2, H2ac6, Fmn1, Eef1a2, Edar, Vapa, Rpl21,
Phb1, Zbtb25, Igsf6, Gm5464, Myrip, C1ql4, Tmem208, Xtbd1, Kyat3, Pdxk, Kidins220, Rgcc, Ddx60, Inpp5f, Eml5, Pcyox1, Banp, Gpr12, Bcl2l1, Tgfb2, Pcdh17, Ankrd24, Dscc1, Megf6, Usp53,
Rnf220, Slc4a3, Rprd1b, Il17rc, Ctsc, Hmgn1, Stk10, Tmsb15a, Scn1b, Slc6a7, P2rx2, Camk2n1, Slc16a6, Pik3ca, Cyp2d22, Rhob, Cwf19l2, Unc93b1, Pjvk, Arpc3, Ccdc77, Mrps11, Pdp2, Crygs, Cct7,
Ino80d, Nsf, Epb42, Sema5a, Fkbpl, Babam2, Ilkap, Pkd2l2, Zfp568, Nek9, Nr1i2, Fcf1, Pgrmc1, Hibadh, Mdk, Plcxd2, Lnpk, Rab3ip, Ccdc91, Kl, Polr2k, Stam, Zfp512, Arc, Lrrc8d,
Inpp5j, Trim24, Ppp1r10, Git2, Des, Or8b35, Gfer, Fhip1b, Chek2, Armcx4, Or8b46, Bmp8a, Atl3, Pax3, Mpst, Il23a, Ccdc9b, Hdgfl2, Gdnf, Myo7a, Rad18, B4galt3, Cers1, F930017D23Rik, Ankzf1,
Scgb2a2, Gm10300, Dync1li1, Syt14, Cldn20, Septin8, Gm3336, Ccdc86, Pds5a, Jmjd6, Colgalt2, Cdkn2a, Or5an10, Sack1g, Adpgk, Lrrc10, Bche, Ap4s1, Tmem70, Sytl1, Scarf2, Parl, Dgcr6, Tektl1, Krt83,
Gpr50, Neu3, Sufu, Lyz2, Numb, Ndufaf5, Tbpl1, C3, Serbp1, Polr2a, Cfap410, Ndufb3, Npy4r, Gigyf2, Gatad1, Irf4, Prune2, Rad1, Ier5l, Slc44a1, Arpp19, Ankrd39, Atf6, Igfals, Sypl1,
Themis, Lrpap1, Rrp12, Kansl3, Xpo5, Prl7a1, Calm3, Mageb16, Rab27a, Bcl6b, Tbc1d10b, Pex11g, Srrm2, Garin2, Camk2n2, Zfp251, Zfyve28, Hspbp1, Snrnp25, Bsn, Dgcr8, Flywch2, Gm26938, Zfp385c, Plxdc1,
Foxg1, Ninj2, Manea, 2010315B03Rik, Tgm5, Id3, Tfeb, D630044L22Rik, Rundc1, Gphr, Zscan25, Ube2i, Map1a, Pamr1, Pitpnm3, Mthfsd, Ero1b, Aggf1, Dhx34, Pom121, Gm3625, Sdhaf1, Trh, Stt3b, Gata4,
Il24, Vipr1, Cntnap5b, Scn2a, BC049762, Mospd1, Rpl29, Kcns1, Gm11042, Alg8, Kcnh7, Pde6d, Trav13-5, Fbxo34, Bet1l, Lig1, Tgtp2, Sall3, Zfp36l2, Fgf11, Shisa7, Alkal1, Osbpl1a, Suds3, Ctnna2,
Plk5, Prex2, Fzd2, Hyal5, Ect2, Zfp428, Nt5c, Lats1, Ighv1-24, Cse1l, Rbbp6, Gm26596, Ooep, Smc5, Wfikkn2, Rassf6, Ndufa9, Ube2m, Zfp472, Ifit1bl2, Cenpp, Spag4, Napb, Vcan, Mccc2,
Abtb3, Nuf2, Vmn2r120, Orm2, Txnrd2, 2900026A02Rik, Arhgap1, Lrrc18, Hcn1, Prkg1, Cox8c, Topaz1, Stac3, Yars1, Stambpl1, Ggta1, Cacul1, Dcaf12, Dennd10, Dsn1, Xrcc4, Stx17, Gata3un, Fpr-rs4, Atp13a4,
Dapk1, Rbms1, Hpse, Or4f62, Wdr18, Plin2, Rab43, Htr1f, Btbd1, Mapk9, Mphosph8, Ifitm1, Tmed10, Brinp3, Dhx33, Abat, Glyatl3, Dlec1, Pdlim3, Il1r2, Sorcs3, Ppp2r5d, Gpc6, Ak8, Rnf225,
Itprid2, Hspa2, Pld2, Cnot6, Gng5, Fam13a, Pnmt, Strada, Grxcr2, Nfia, Sema6b, Vwa3a, Tra2b, Rai2, Nup214, Dach1, Tex261, Tlr2, Aldh1b1, Gin1, Exoc7, Mrps26, Gpr176, Zkscan16, Ap5b1,
Il1f9, Ly6g6c, Rps6ka6, Zfp148, Fam228b, Efcab7, Cisd1, Sfxn4, 8030441M13Rik, Marchf7, Sarnp, Slc6a11, Mtdh, Reps2, Rbm19, Cfap184, Sqstm1, Tex12, Epor, Cntn1, Cnksr1, Usp20, Tbc1d22b, Fbxo27, Mfng,
Nol11, Ano6, Zfp709, Bend6, 1810049J17Rik, Wipf3, Bcl7a, Preb, Grn, Hoxa2, Srsf5, Ltbp4, Usp12, Sun3, Cdh22, Lingo1, Gdpd3, Cab39l, Atr, Bpifa3, Rnaseh2b, Mgst2, E2f1, Plppr1, Pim2,
Rasgrf1, Acer3, Ncbp2as2, Tex29, Pard6g, Rnasek, Cdk6, Sh2d3c, Prr7, Mrpl11, Mrnip, Fhod3, Angpt2, Phkg2, Nr2c1, Mutyh, Runx1t1, Pou4f2, Arpc2, Ate1, Rab29, Stk4, 2210418O10Rik, Itga5, Tmem62,
Larp1b, Pycr2, Coro1a, Gdf6, Nsun4, Shb, Tdrd6, Tmem185a, Agbl3, Vmn2r69, Lrrd1, Rarres1, Nfyc, Thumpd1, Trim56, Alkbh2, Rnd2, Ccdc136, Usp21, Usp43, Lipn, Spart, Eif2b1, Hmgxb4, Emc9,
Ddit4, B2m, Gmnn, Pdcd1lg2, Gpr88, Dynlt2b, Zmat5, Paqr8, Tmprss7, Hcfc1r1, Llgl2, Dbn1, Scn2b, Mtmr10, Gm8369, Itgad, Gm9949, Cep55, Rnf152, Dnajb1, D130043K22Rik, Upf3b, Spats2l, Rabgap1l, Plk1,
Acp3, Ccdc32, P4hb, Ncald, 4930503B20Rik, Ipo11, Cntrob, Prrg2, Msto1, Fam8a1, Slc2a12, Pgpep1, Hmgb3, Pus7l, Rin1, Arl8a, Ola1, Spmip1, Smc4, Fip1l1, Uba7, Oser1, Glcci1, Opcml, Ddah1,
Dctpp1, Gm21834, Cyp4a32, Hyls1, Klc3, Adgrg5, Aldh16a1, Akap17b, Clpb, Mios, Cpxm2, Kel, Csrnp3, Barhl2, Rims4, Acot6, Crygn, Lekr1, Ube3b, Klc1, Mtmr4, Clu, Asprv1, Ptgfrn, Stk25,
Foxf1, Ythdf2, Zfp638, Rp9, Chrnb4, Traf4, Sema5b, Gstm7, Tram1, Sp9, Smarca5, Adap1, Ldlrap1, Miga2, Crip1, Gsg1, Zc2hc1a, Kcnj5, Rgs9, Hoxd12, B4galt7, Ttc17, Cfl1, Gsdma, Gnl3l,
Pyroxd2, Traip, Ddhd2, Six5, B3galnt1, Ciao3, Cripto, Ecpas, Smpd3, 1700028K03Rik, Os9, Eif2b4, Atp5f1d, Pipox, Aagab, Hdac11, Tox, Plet1, Dhtkd1, Shroom2, Map2k3, Rfpl4, Eif3d, Raly, Fkbp6,
Traf3ip3, Ptk2, Srd5a1, Trp53tg5, Trbj2-5, Lhfpl2, Ago4, Izumo2, Wdr77, Cachd1, Hrh1, Rab8b, Sec16b, Erg, Ctps2, Rnf24, Edem1, Mrpl16, Osbpl9, Gatd3a, Rnf121, Rhbdl3, Brox, Leng8, Scamp3,
Dnmt1, Hhip, Flnb, Garin1a, Socs4, Enoph1, Lmtk3, Ubiad1, Hgd, Hspa9, Lmcd1, A330017A19Rik, Slc26a10, Xpc, Tmem26, Zp1, Otud6b, Rapgef1, Krtap10-4, Hsd17b13, Or13a19, Sec61bl, Tti1, Fam98c, Czib,
Prdx2, Cpne3, Tmprss11f, Drc5, Wdr73, Tmem209, Sh3tc2, C1d, Isca2, Fez2, Mrps5, Nup210, Tet3, Lcp1, Gm10401, Ca5a, Htr5a, Marcks, Rbm34, Zfp9, Mxra7, Dph3, Polr2g, S100a16, Kcnab2,
Rpl22, Aox4, Synpo2, Slc16a1, Nsmf, Mpz, Dnajb7, A630076J17Rik, Gstm2, Wtap, Fubp1, Gpr180, Lrrc56, Tnfrsf11b, Mettl3, Map1s, Med9, Ttll12, Lsm6, Pdhx, Fgfr1, Lmo2, Abhd11, Dnai1, Enpp6,
Haus7, Baz2b, Degs2, Cib3, Incenp, Stim2, Gm9918, Bckdk, Efna2, Pafah1b2, Tcn2, Scai, 1700020L13Rik, 7530416G11Rik, Mnmip1, Oaz2, Armcx2, Selenbp1, Drg2, Msgn1, Tmed1, Asf1a, Tub, Map6, Otud7b,
Htr1d, 3110082J24Rik, Vgll3, Btbd6, Lrriq3, Gabrg2, Ubap1l, Atic, H2ac4, Rangrf, Shc2, Glod4, Bicdl1, Fbxo3, Dcaf6, Lyrm4, Rps27, Cox8a, Stau1, Gpbp1l1, Dhdds, Ccdc181, Ndrg3, Ltk, Drc3,
Carnmt1, Cenpk, Ctif, Slx9, Opn1sw, Gabbr2, Eml6, Srpx2, Unc45b, Gli3, Pan3, Rbm12, Acap3, Mtnd2, Oard1, Mier2, Lrrc63, Scg2, Fubp3, Gabrd, Eef1d, Krtap3-1, Gm14137, Chn1, Vcpkmt,
Scn3b, Lpcat1, Cbx6, Tuba1c, Defb1, Ercc6l, Foxred1, Fastkd2, Ifit3b, Zfp960, Meltf, Tmed5, Mybl2, Angpt1, Elavl1, Prrg1, Wdr35, Rnf41, Spc24, Morf4l1, 1700049E17Rik2, Mkrn1, Msh3, Zdhhc1, Etd,
Ciz1, Pkd1l2, Pramel7, Cep290, Ptpn2, Gsta2, Or11i1, Trim12c, Comt, Rnh1, Prpf4, Mt2, Nup155, Zbtb16, Ddi2, Gm21958, Asic5, Fbxw7, Dmgdh, Mgat4c, Tysnd1, 2610021A01Rik, Scn4a, Dnajb13, Matn3,
Nucb1, Abt1, Aim2, Dll3, Scpep1, Zkscan6, Sorl1, Pxylp1, Rtkn2, Ccar2, Cables2, Parp9, Ccdc12, Tnfrsf21, Apbb1, Mrpl55, Mmp9, Pcyt1b, Mapk1ip1, Dipk1c, Pdzd2, Cdc34b, Tmed2, Zfand2a, Snrk,
Il2rg, Cox19, Tspan32, H2-DMa, Timm10, H2-Q10, Gm9903, Pak6, H1f4, Nfatc2, Champ1, Jakmip3, Snapc4, Ece1, Gtf2a2, Galntl5, Ganab, Adck5, Aadat, Tent5d, Atp6v1c1, Cnnm3, Anapc11, Pik3c3, Iqcb1,
Bend3, Cmah, Nefm, Chst1, Ubr4, Mavs, Cnih1, Ube2k, Acbd5, Pars2, Nras, Nmb, Rbbp8, Dgki, Tesk2, Brdt, Zfp668, Arhgef7, Scara3, Fhip2b, Zfp219, Hopx, Fgd3, Gpr15lg, Cyp2t4,
Piwil1, Rps7, Slx4, Zfp114, Vps33b, Pus1, Wdr82, Trp53, Gkap1, Pals1, Insr, Ermap, Zcwpw1, Tom1l2, Catsperd, Jpt2, Fbln7, Ccr2, Usp35, Ssbp3, Uba1, Ubxn1, Metap1, Hhipl1, Noxred1,
Capn6, Ccdc192, Rpl38, Or12d13, Rab19, Sephs2, Sfmbt2, Dop1a, Hmox2, Gmeb2, Zcchc7, Ccl25, Atg3, Maml2, Zfp287, Fanci, Tbx19, Gckr, Elf1, Baiap2, Crlf2, Lrp8, Clcn2, Rpl13a, Per1,
B230217C12Rik, Lhb, Mefv, Emc6, B230307C23Rik, Dnajb8, Defb30, Slc25a51, Bcl6, Zfp286, Myh9, Agap2, Gpx1, Dock6, Slc10a7, Zfp408, Rnpc3, Acat2, Cdk1, Cstf2, Hspb8, Nedd8, Nelfb, Tcf12, Zfp386,
Rbfox2, Pck2, Grap2, Tbc1d10a, Rnase4, Dusp1, Mn1, Egfl6, Rpl27, Slc26a4, Ndufaf2, H2bc22, Zfp235, Gm5475, Cxcr4, Akr1e1, Dyrk3, Larp4b, Sox7, Sesn1, Rps12, Gm9945, Tspan7, Mcf2l, Tle4,
Wnt5b, Pierce2, Mroh2a, Usp32, Golga5, B4galnt2, Cdkl5, Tmem71, Eif3j1, Csnk1d, Slc67a2, Septin6, Ceacam1, Mroh6, Spidr, Itk, C1qtnf2, Ammecr1, Cenpf, Ttc24, Ankdd1b, Carhsp1, Rabepk, Polr3gl, Gm17535,
Sec61g, Ska2, Slc16a10, Dnaaf6, Nos1ap, Btf3l4, Lcn4, Gpt, Inca1, Eif3f, Arl14ep, Zfp750, Ror1, Rara, Snap25, Scarf1, Rnf169, Dusp3, Asns, Commd7, Ncam1, Nudt16l1, Commd3, Nup85, Vrk2,
Add3, Mmp14, Capza3, Slc17a1, Pllp, Dner, Slitrk6, Zfp865, Mdfic, Abca7, Trim29, Wipi2, Hsdl1, Rasa1, Rab31, Smagp, Ogdh, Ahsa1, Aco2, Ccna2, Spic, A730015C16Rik, Vwa2, Pgrmc2, Gclm,
Zbtb24, Sh3glb2, Dnajc24, Pdk3, Vps25, Vps29, Chst5, Ndfip2, Cebpb, Ncs1, Pdcd10, Hsbp1l1, Acaca, Gnmt, Map3k12, Taf1a, Epb41l4a, Nat8f4, Rbm24, Pycard, Tcim, Kdm3a, Tmem176a, Angptl8, Kcnj10,
Lpar6, G430095P16Rik, Sdr42e1, Mxd3, Arhgap20, Mis18a, Fam20a, Ndufv2, Dmd, Eif2s2, Mosmo, H2-DMb1, Map4k5, Sfr1, Zbtb22, Pik3c2a, Tmem18, Carmil3, Cpne1, Lrrc61, Clec2l, Eno4, Tbxa2r, Or1f12, Vti1b,
Smyd2, Noxa1, Wnt10b, Gm1123, Lrrc73, S100a3, Ppil4, Mplkip, Atrnl1, Atox1, Lars1, Wdr44, Ttc8, Hoxc8, Atp5me, Ddx54, Scamp2, Usp37, Gm10720, Ptrh1, Ywhag, Irx3, Nos2, P2ry4, Pld3,
Nhsl1, Pygo2, Gucd1, Tubb4b, Arl2, Chpf2, Rhbdl2, Spata25, Tm2d3, Dtnbp1, Fam90a1b, Zfp988, Gadd45g, Slc29a1, Fgf2, Prkar1a, Ppp1r3f, Uqcrc1, Epx, Pja1, Pmm2, Fam174b, Chchd2, Exoc4, Trappc8,
Map4k1, Dpysl4, Timm29, Blm, Dlx5, Tcea2, Barx1, Nab2, Mul1, Gm20696, Hpf1, Zfp12, Dnaja1, Ccnl2, Dip2c, Tyw3, Larp4, Hcar1, Spmip2, Yy2, Aptx, Stil, Snx18, Nlgn2, Gpr35,
Ppia, Trpa1, Zfp362, Cfp, Zmat3, Flt3, Ttf1, Podxl2, Wdr3, Vstm2a, Hs6st3, Cript, Stap2, Cd3d, Spin4, B4galt6, Alg1, Edem2, Itga3, Cdkl3, Ankrd9, Pdzd7, Klf10, Cyren, Aldob,
Zbtb35, Rprml, Ptf1a, Ubfd1, Gbe1, Aplp2, S100g, Prr15, Fcna, Ik, Klhl35, Plaur, Gm10718, Ctsl, Acot1, Plscr1l1, Pdzrn4, Lsm11, Rbm4, Akap8l, Irs3, Hebp2, Slc6a3, H2-Q7, Ubr7,
Adgre5, Neurl2, Far1, Mmgt1, Sack1a, Gpr137, Samd5, Rasl11a, Gm21973, Coq8b, Ap5s1, Ccdc126, Plekhh3, Nipsnap1, Cdhr4, Lrrc1, Slc5a2, Sgcg, Arih2, Usb1, Ffar1, Tph2, Gnat3, Ctsd, Gjb1,
Sec24d, Tollip, Asxl1, Dhdh, Dcaf4, AW554918, Cdon, Cd14, Ergic3, Rbm26, Ncbp1, Rps2, Cul1, Pbp2, Eif1, Pde10a, Me3, Mtf1, Cpeb2, Zfp534, Smad9, Eif5a2, Cox7c, Baz1a, Gas6,
4921504E06Rik, Cherp, Cyp4b1, Pate2, Dusp4, Gstm5, Pold3, Acot4, H2-T25, Rims3, Sesn2, Tvp23a, Dpcd, H3-3a, Tm9sf1, Sptssb, Misfa, F8a, Abca8b, Rnf224, Akr1a1, Prpf39, A930004D18Rik, Pate6, Lman2,
Klf11, Pdzrn3, Plcb4, Gstt3, Dmrta2, Cnp, Cdipt, Pwwp3b, Lims1, Gsk3a, Cndp2, Sh3bgrl2, Trf, Dnajc21, Krt39, Etfdh, Pofut2, Mctp2, Spag7, Epha3, Clic4, Rragd, Frmpd1, Ptger1, Rgs12,
Yipf4, Caprin1, Ypel3, Slco3a1, Gga2, Ss18l2, Pcsk2, Dbr1, Ttc23, Pramel12, Mmp25, Slc19a2, Lpgat1, Haus1, Gstp2, Med12, Psip1, Faf1, Stt3a, Mettl14, Zbtb6, Hmgcl, Sacs, Grid1, Zc3h4,
Celsr1, Tmem81, Serpinb2, Tmc4, Slc25a19, Edn2, Mmp23, Wnk4, Bcl3, Gcn1, Khdrbs1, Tln1, Tcea3, Fem1c, Ppp2r2c, Eme2, Spata7, Tesc, Spag11, Frk, Sgsm1, Faxc, Pabpc5, Cttn, Shox2,
Syngr4, Rnf20, Trbj2-3, Nr1i3, Krtap5-4, Smim5, Pakap, Fgf4, Siae, Cry2, Dcbld2, Hif1a, Znfx1, Nle1, Pxn, Haus6, Unkl, Rb1cc1, Tmie, 4930438A08Rik, Abcg1, Chrm1, Pcnx2, Dis3l2, Mpped2,
Minpp1, Armc8, Trib2, Fcrl1, Or10q1b, Snai3, Zfp169, Snx30, Nap1l4, Rbms2, Arid1a, Mdh1b, Pop1, Ubxn2b, Mre11a, Abhd8, Chad, Or5p81, Oprd1, Endog, Tspoap1, Taf10, Timm13, Rab8a, Usp16,
Tfpi2, Heatr3, Arhgef2, Hmx2, Grid2ip, Naxd, Neurl1b, Tmem44, Pex5, Calm1, Daglb, Tulp4, Serpinb8, Amigo2, Plek2, Lrfn3, Krt18, Shisa3, Recql5, Ccer2, Adcy10, Wdr62, Lrrc46, Znrf2, Gm21972,
Pin1, Tdrp, Cbr1, Zswim6, Sprr2j-ps, Trbj1-7, Krt16, Dchs1, Xpo6, Arl10, Rims1, Galnt14, 4930518I15Rik, Vdac1, Zng1, Golga1, Dap, Kcnh6, Fam20b, Ciart, Dock11, Trmt1, Ufsp2, Spopl, Wfikkn1,
Btnl9, Faim, Arsa, Aoc2, Hes3, Espl1, Srp9, Sla2, Sdhaf4, Dhx15, Cops6, Rerg, Spaar, Plbd2, Alg5, Atp1a3, Klf16, Styx, Gstk1, Jph2, Hfe, Clec4n, Brd7, Ccdc43, Ccdc38,
Nagpa, Nkapl, Prss44, Dtna, Hoxb7, Tmem184c, Vegfd, Luc7l3, Ndufs2, Pdxp, Akt2, Raf1, Rabep2, Mpdu1, Tmem97, Fblim1, Aifm3, Cstad, Mreg, Cip2a, Cfap144, Cth, Fktn, Tmem38a, Slc25a26,
Vegfc, Eya1, Mansc4, Apba3, Unc93a2, Btg3, Myl9, Cnih4, Cyp2j9, 4933427D14Rik, Elf5, Fzd1, Mex3a, Insig2, Mtss2, Gm128, Ednra, Dnajc8, AA986860, Cdadc1, Cdc45, Alb, Rpl13, Prr9, Klk1b22,
Ano1, Adnp2, Pcdhgc4, Sgsm2, Cplx3, Ak9, Spout1, Cmpk1, Kcnh3, Ctrl, 1700012A03Rik, Batf3, Nrip2, Washc5, Cenpb, Hivep3, Dhx37, Cox20, Unk, Atoh1, Ppib, Tas2r102, Bbs7, Adgrg1, Exosc9,
Ank1, Vipas39, Fbxw8, Nudcd2, Armc10, Ankra2, AY074887, Rpusd3, Gm28539, Slc30a2, Txndc15, Zfp185, Srd5a2, Pacrgl, Uap1, Tigd2, Phlpp1, Cntd1, Axl, Slc30a3, Pnkd, Pdxdc1, Dnaaf2, Dlc1, Msx1,
Stac2, Chrdl2, Slc25a1, Naa38, 4930524J08Rik, Spry1, Fam187b, Tmem229b, Asb13, Mcts2, H2bc3, Osbpl3, Tmem219, Pcyt1a, Slc8a2, Mettl8, Abca5, Hectd4, Smim45, Tedc2, Pigh, Rhoq, Dmp1, Prkcg, Setd5,
Nrxn1, Podnl1, Acad8, Gm9961, Camsap1, Prxl2c, Zmym6, Ssh2, Ifi205, Spib, Ccdc71l, Atxn3, Pde7a, Col14a1, Tmem192, B3gnt9, Slc35f1, Mmp17, Cdca7l, Col3a1, Ghrhr, Aspdh, Me1, Nfrkb, Fabp12,
Trafd1, Prob1, Gpat2, Dynlt5, Dnajb4, Tmem123, Slc39a1, Ext1, Cldn14, Cox18, Kif3c, Kcnmb3, Uba52, Nr4a2, Tnpo3, Pa2g4, Zcchc17, Tex11, Cox17, Tdp1, Fancl, Pex12, Dnm2, Ctsk, Arnt2,
Mecp2, Nppb, Bfsp1, Lrp12, Kdm7a, Wfdc11, Clasp2, Tcta, Nfkb1, Vat1l, Capsl, Tbce, Cmklr1, Myadml2, Rarg, Gprasp1, Bmp4, Klhl25, Prss16, Tnk1, Kdm4b, Ints6, Astn1, Scn1a, Pafah1b3,
Cfap73, Baiap2l1, Ppif, Morn4, Ercc2, Slc35e4, Slc9a9, Brf2, Rabac1, Psen2, Stambp, Actr1a, Apip, Pigc, Frmd6, H3c2, Ercc6, Commd4, Thoc6, Hgh1, Gmpr2, Fis1, Zfp414, Ptpn4, Gusb,
Gle1, Rffl, Meis2, Apaf1, Phf1, Gucy1b1, Tlr4, Crip2, Mllt3, Zmiz1, Pla2g6, Hikeshi, Atosb, Slc30a5, Sting1, Acad9, Slc60a2a, Suv39h2, Dnttip1, Zdhhc3, Nxt2, Zfp142, Scoc, Glt28d2, Prkn,
Matn2, Mvp, Tmem222, Rps23, Bag5, Rragc, Clcn1, Sprr2h, Atg9a, Rbl1, Ank, Myl12b, Gtf3c1, Radil, Dpp6, Ajm1, Srebf1, Pirt, Zbtb38, Sp2, Sec23a, Slc7a1, Ppp1r3c, Eda2r, Osgin2,
Hsd17b7, Wdr54, Uqcrb, Tnfsf8, Rpl23, Gnpda2, Shcbp1, Gpr160, Prickle4, Ormdl2, Guca1a, Arhgap28, Inka1, Pgap2, Ficd, Mia2, Trim21, Rab18, Atp6v1c2, Psmb10, Gpn2, Gosr2, Nova2, Mak16, Lpin2
